Organism: Mus musculus
Source: Institute of Bioinformatics, Enrichment Map gene sets
Note: members projected from human orthologs

Genes (124):
Casp3 Svil Gtf2f1 Hsp90b1 Ctnnb1 Fhl2 Cdc25a Rchy1 Tmf1 Prkd1 Slc25a4 Flna Rb1 Tle5 Hdac1 Nrip1 Gsk3b Smad4 Pias3 Psmc3ip Ccnd3 Pten Pias1 Nsd2 Sf1
Akt1 Gtf2f2 Nr2c1 Ppp1ca Ncoa1 Pnrc1 Nr0b2 Cdc37 Src Efcab6 Etv5 Uxt Ube2i Stat3 Prmt1 Pou2f1 Xrcc5 Casp1 Prdx1 Casp7 Lpxn Hsp90aa1 Bag1 Cdk11b Gsn
Stub1 Runx2 Spdef Cdk9 Ccnh Ahr Nono Kat5 Senp1 Pik3r1 Rnf4 Calr Mdm2 Ncoa6 Rac3 Casp8 Tcf4 Daxx Ep300 Arnt Nsd1 Patz1 Egfr Parp1 Foxa1
Nelfcd Cdc25b Appl1 Ranbp9 Cebpa Ncor2 Tgfb1i1 Sp1 Il6st Rnf14 Park7 Brinp1 Pias4 Rbak Xrcc6 Ncoa3 Ccne1 Magea13 Tgif1 Ncoa2 Trim68 Pxn Gtf2h1 Hspa5 Kat2b
Esr1 Sin3a Rela Pa2g4 Ar Hspb1 Dapk3 Cdk7 Ddc Cav1 Jun Pak6 Vip Ccnd1 Smad3 Zmiz1 Pelp1 Brca1 Zmiz2 Ran Rack1 Hspa8 Nr2c2 Top1

Pathway: AndrogenReceptor
